Organism: Homo sapiens
Source: miEAA, NPInter mature

microRNAs (24):
- hsa-miR-105-3p
- hsa-miR-1205
- hsa-miR-1286
- hsa-miR-136-3p
- hsa-miR-143-3p
- hsa-miR-144-3p
- hsa-miR-1976
- hsa-miR-205-3p
- hsa-miR-328-3p
- hsa-miR-363-3p
- hsa-miR-4273
- hsa-miR-452-3p
- hsa-miR-455-3p
- hsa-miR-4676-3p
- hsa-miR-4770
- hsa-miR-494-3p
- hsa-miR-503-5p
- hsa-miR-532-3p
- hsa-miR-578
- hsa-miR-6088
- hsa-miR-658
- hsa-miR-744-3p
- hsa-miR-876-5p
- hsa-miR-892c-3p

microRNA set: MGRN1
